MP_ABNORMAL_ATRIOVENTRICULAR_NODE_CONDUCTION
Mus musculus, MSigDB 2026.2.Mm, Mammalian Phenotype Ontology

anomaly in the generation or transfer of cardiac electrical impulses from the atrioventricular node to the atrioventricular bundle

Exact source: MP:0006141

Members (86):
Gpr150, Gsk3b, Thg1l, Hnrnpa1, Rbm20, Eya3, Cldn12, Xirp2, Rangrf, Srsf5, Kcnj8, Ighmbp2, Sp4, Prkag2, Lemd2, Mrgprd, Sorbs2, Cldn19, Erbb2, Elmod1, Dmpk, Mecp2, Des, Mypn, Chchd10,
Scn5a, Myo6, Mtmr6, Ryr2, Egfr, Ctsl, Kcnq1, Gjd3, Lamp2, Slc5a10, Cbl, Mir208a, Fbxw18, Rab33b, Tbx3, Dennd5b, Gnl1, Mmp7, Gpalpp1, Vegfb, Lmna, Snca, Tspan12, Mybpc3, Kel,
Gja1, Gipc3, Cacna1d, Il2ra, Hadhb, Gpbp1, Elovl5, Cacna1g, Cct8l1, Mrpl39, Limd1, Zdhhc5, Emd, Syne1, Synpo2, Eml4, Gja5, Eri2, Sdk1, Mto1, Tmem256, Fnip1, Barx1, Epha3, Dnaaf1,
Slc30a5, Kcna1, Senp2, Sox8, Asph, Cyp4b1, Nkx2-5, Rxra, Akap10, Usp53, Tbx5
